Organism: Mus musculus
Source: miEAA, miRTarBase mature

microRNAs (1):
mmu-miR-181a-5p

microRNA set: Hoxa
